hypolipoproteinemia
Homo sapiens, Harmonizome dataset DISEASES Text-mining Gene-Disease Association Evidence Scores

Set type: disease
Association: gene-disease associations from automated text-mining of biomedical literature
Measurement: association by text-mining

Genes (130):
- ABCA1 (ATP binding cassette subfamily A member 1)
- APOB (apolipoprotein B)
- MTTP (microsomal triglyceride transfer protein)
- LPA (lipoprotein(a))
- LCAT (lecithin-cholesterol acyltransferase)
- APOA1 (apolipoprotein A1)
- APOA2 (apolipoprotein A2)
- ANGPTL3 (angiopoietin like 3)
- SAR1B (secretion associated Ras related GTPase 1B)
- TTPA (alpha tocopherol transfer protein)
- APOE (apolipoprotein E)
- APOC3 (apolipoprotein C3)
- P4HB (prolyl 4-hydroxylase subunit beta)
- TSC22D4 (TSC22 domain family member 4)
- PCSK9 (proprotein convertase subtilisin/kexin type 9)
- LPL (lipoprotein lipase)
- ABCA7 (ATP binding cassette subfamily A member 7)
- ABCA4 (ATP binding cassette subfamily A member 4)
- ABCG1 (ATP binding cassette subfamily G member 1)
- NIPSNAP3A (nipsnap homolog 3A)
- ABCA3 (ATP binding cassette subfamily A member 3)
- ABCG5 (ATP binding cassette subfamily G member 5)
- BRF1 (BRF1 general transcription factor IIIB subunit)
- NIPSNAP3B (nipsnap homolog 3B)
- ABCA12 (ATP binding cassette subfamily A member 12)
- CETP (cholesteryl ester transfer protein)
- ARL1 (ARF like GTPase 1)
- PLTP (phospholipid transfer protein)
- LDLR (low density lipoprotein receptor)
- NR1H3 (nuclear receptor subfamily 1 group H member 3)
- ARFRP1 (ARF related protein 1)
- SCARB1 (scavenger receptor class B member 1)
- COG2 (component of oligomeric golgi complex 2)
- APOC2 (apolipoprotein C2)
- DHX40 (DEAH-box helicase 40)
- ABCA13 (ATP binding cassette subfamily A member 13)
- CHD1L (chromodomain helicase DNA binding protein 1 like)
- SRSF7 (serine and arginine rich splicing factor 7)
- NPC1L1 (NPC1 like intracellular cholesterol transporter 1)
- SACS (sacsin molecular chaperone)
- ABCG8 (ATP binding cassette subfamily G member 8)
- APOF (apolipoprotein F)
- ZNF202 (zinc finger protein 202)
- SC5D (sterol-C5-desaturase)
- TAP1 (transporter 1, ATP binding cassette subfamily B member)
- ATCAY (ATCAY kinesin light chain interacting caytaxin)
- APOA4 (apolipoprotein A4)
- PNLIP (pancreatic lipase)
- SLC4A3 (solute carrier family 4 member 3)
- APTX (aprataxin)
- SETX (senataxin)
- LPCAT2 (lysophosphatidylcholine acyltransferase 2)
- APOD (apolipoprotein D)
- SLC27A4 (solute carrier family 27 member 4)
- DARS2 (aspartyl-tRNA synthetase 2, mitochondrial)
- SPINK5 (serine peptidase inhibitor Kazal type 5)
- FBXO44 (F-box protein 44)
- ALB (albumin)
- WASL (WASP like actin nucleation promoting factor)
- ABCB4 (ATP binding cassette subfamily B member 4)
- PLA2G7 (phospholipase A2 group VII)
- GPIHBP1 (glycosylphosphatidylinositol anchored high density lipoprotein binding protein 1)
- TGM5 (transglutaminase 5)
- PTOV1 (PTOV1 extended AT-hook containing adaptor protein)
- TNFAIP2 (TNF alpha induced protein 2)
- CYTIP (cytohesin 1 interacting protein)
- HDLBP (high density lipoprotein binding protein)
- RAC2 (Rac family small GTPase 2)
- SREBF1 (sterol regulatory element binding transcription factor 1)
- INSIG1 (insulin induced gene 1)
- MINK1 (misshapen like kinase 1)
- CDC42 (cell division cycle 42)
- VPS13A (vacuolar protein sorting 13 homolog A)
- FRMD6 (FERM domain containing 6)
- ABCA2 (ATP binding cassette subfamily A member 2)
- IGBP1 (immunoglobulin binding protein 1)
- DYNLRB1 (dynein light chain roadblock-type 1)
- USF1 (upstream transcription factor 1)
- PLA2G1B (phospholipase A2 group IB)
- PPARA (peroxisome proliferator activated receptor alpha)
- CD1B (CD1b molecule)
- LRP2 (LDL receptor related protein 2)
- DGAT1 (diacylglycerol O-acyltransferase 1)
- HYOU1 (hypoxia up-regulated 1)
- ABCC1 (ATP binding cassette subfamily C member 1 (ABCC1 blood group))
- ACACA (acetyl-CoA carboxylase alpha)
- HMGCR (3-hydroxy-3-methylglutaryl-CoA reductase)
- LPIN1 (lipin 1)
- NADK (NAD kinase)
- KEL (Kell metallo-endopeptidase (Kell blood group))
- CNP (2',3'-cyclic nucleotide 3' phosphodiesterase)
- TFCP2 (transcription factor CP2)
- CDAN1 (codanin 1)
- PON3 (paraoxonase 3)
- HLCS (holocarboxylase synthetase)
- UBIAD1 (UbiA prenyltransferase domain containing 1)
- ADH5 (alcohol dehydrogenase 5 (class III), chi polypeptide)
- SP3 (Sp3 transcription factor)
- MYDGF (myeloid derived growth factor)
- CTSA (cathepsin A)
- SPTB (spectrin beta, erythrocytic)
- EPB41 (erythrocyte membrane protein band 4.1)
- FADS2 (fatty acid desaturase 2)
- RER1 (retention in endoplasmic reticulum sorting receptor 1)
- MGAT5 (alpha-1,6-mannosylglycoprotein 6-beta-N-acetylglucosaminyltransferase)
- TP53INP1 (tumor protein p53 inducible nuclear protein 1)
- ANK1 (ankyrin 1)
- SI (sucrase-isomaltase)
- FXN (frataxin)
- CEL (carboxyl ester lipase)
- NDUFA5 (NADH:ubiquinone oxidoreductase subunit A5)
- NEUROG3 (neurogenin 3)
- SLC26A3 (solute carrier family 26 member 3)
- SERPINA7 (serpin family A member 7)
- AMY2A (amylase alpha 2A)
- PCSK7 (proprotein convertase subtilisin/kexin type 7)
- RHOB (ras homolog family member B)
- NCR3 (natural cytotoxicity triggering receptor 3)
- ABCC8 (ATP binding cassette subfamily C member 8)
- PNPLA3 (patatin like domain 3, 1-acylglycerol-3-phosphate O-acyltransferase)
- NPTX2 (neuronal pentraxin 2)
- CANX (calnexin)
- DHCR7 (7-dehydrocholesterol reductase)
- TFPI (tissue factor pathway inhibitor)
- POMC (proopiomelanocortin)
- APOA5 (apolipoprotein A5)
- PON2 (paraoxonase 2)
- FOXA2 (forkhead box A2)
- PKN1 (protein kinase N1)
- ERBB4 (erb-b2 receptor tyrosine kinase 4)
